Gene set: myelination
Species: Homo sapiens
Database: Harmonizome dataset GO Biological Process Annotations 2025
Description: The process in which myelin sheaths are formed and maintained around neurons. Oligodendrocytes in the brain and spinal cord and Schwann cells in the peripheral nervous system wrap axons with compact layers of their plasma membrane. Adjacent myelin segments are separated by a non-myelinated stretch of axon called a node of Ranvier. (Gene Ontology, GO_0042552)
Link: http://amigo.geneontology.org/amigo/term/GO:0042552
Set type: biological process
Association: gene-biological process associations from curated gene annotations
Measurement: association by literature curation

Genes (51):
- ABCD1 (ATP binding cassette subfamily D member 1)
- ABCD2 (ATP binding cassette subfamily D member 2)
- ACER3 (alkaline ceramidase 3)
- ACSBG1 (acyl-CoA synthetase bubblegum family member 1)
- ADGRG6 (adhesion G protein-coupled receptor G6)
- AMIGO1 (adhesion molecule with Ig like domain 1)
- ARHGEF10 (Rho guanine nucleotide exchange factor 10)
- B4GALT5 (beta-1,4-galactosyltransferase 5)
- B4GALT6 (beta-1,4-galactosyltransferase 6)
- BCAS1 (brain enriched myelin associated protein 1)
- CMTM8 (CKLF like MARVEL transmembrane domain containing 8)
- CNTNAP1 (contactin associated protein 1)
- CXCR4 (C-X-C motif chemokine receptor 4)
- DEGS1 (delta 4-desaturase, sphingolipid 1)
- EIF2B2 (eukaryotic translation initiation factor 2B subunit beta)
- EIF2B4 (eukaryotic translation initiation factor 2B subunit delta)
- EIF2B5 (eukaryotic translation initiation factor 2B subunit epsilon)
- EPB41L3 (erythrocyte membrane protein band 4.1 like 3)
- GAL3ST1 (galactose-3-O-sulfotransferase 1)
- GPC1 (glypican 1)
- GPM6B (glycoprotein M6B)
- HES5 (hes family bHLH transcription factor 5)
- HYCC1 (hyccin PI4KA lipid kinase complex subunit 1)
- KLK6 (kallikrein related peptidase 6)
- LGI4 (leucine rich repeat LGI family member 4)
- MAL2 (mal, T cell differentiation protein 2)
- MALL (mal, T cell differentiation protein like)
- MARVELD1 (MARVEL domain containing 1)
- MPZ (myelin protein zero)
- MYOC (myocilin)
- MYRF (myelin regulatory factor)
- NF1 (neurofibromin 1)
- NFASC (neurofascin)
- PARD3 (par-3 family cell polarity regulator)
- PLLP (plasmolipin)
- PLP1 (proteolipid protein 1)
- PRG2 (proteoglycan 2, pro eosinophil major basic protein)
- PXMP2 (peroxisomal membrane protein 2)
- SBF2 (SET binding factor 2)
- SCN2A (sodium voltage-gated channel alpha subunit 2)
- SCN8A (sodium voltage-gated channel alpha subunit 8)
- SELENOI (selenoprotein I)
- SIRT2 (sirtuin 2)
- SKI (SKI proto-oncogene)
- SLC8A3 (solute carrier family 8 member A3)
- SOX10 (SRY-box transcription factor 10)
- TIRAP (TIR domain containing adaptor protein)
- TMEM163 (transmembrane protein 163)
- TNFRSF21 (TNF receptor superfamily member 21)
- TPPP (tubulin polymerization promoting protein)
- ZNF24 (zinc finger protein 24)
